Defective B3GALTL causes Peters-plus syndrome (PpS)
Homo sapiens, miEAA, miRPathDB Reactome mature

microRNAs (1):
- hsa-miR-4312
